Organism: Homo sapiens
Source: Enrichr library Rummagene signatures
Set type: gene sets mined from supplementary tables of open-access papers
Resource: https://rummagene.com/

Labelled up (40):
- ACADM (acyl-CoA dehydrogenase medium chain)
- ACADS (acyl-CoA dehydrogenase short chain)
- AGA (aspartylglucosaminidase)
- AMPD1 (adenosine monophosphate deaminase 1)
- ATP5PO (ATP synthase peripheral stalk subunit OSCP)
- BIRC3 (baculoviral IAP repeat containing 3)
- CA3 (carbonic anhydrase 3)
- CAV1 (caveolin 1)
- CAV2 (caveolin 2)
- CDKN1B (cyclin dependent kinase inhibitor 1B)
- CKM (creatine kinase, M-type)
- COX17 (cytochrome c oxidase copper chaperone COX17)
- COX7C (cytochrome c oxidase subunit 7C)
- CTSB (cathepsin B)
- EGF (epidermal growth factor)
- ENO3 (enolase 3)
- FABP3 (fatty acid binding protein 3)
- GPD1 (glycerol-3-phosphate dehydrogenase 1)
- HADH (hydroxyacyl-CoA dehydrogenase)
- HERC2 (HECT and RLD domain containing E3 ubiquitin protein ligase 2)
- HSP90AB1 (heat shock protein 90 alpha family class B member 1)
- HSP90AB3P (heat shock protein 90 alpha family class B member 3, pseudogene)
- MEF2C (myocyte enhancer factor 2C)
- MYH7 (myosin heavy chain 7)
- MYL11 (myosin light chain 11)
- NR3C1 (nuclear receptor subfamily 3 group C member 1)
- NTN1 (netrin 1)
- OGT (O-linked N-acetylglucosamine (GlcNAc) transferase)
- PFKM (phosphofructokinase, muscle)
- PGAM2 (phosphoglycerate mutase 2)
- POLR1D (RNA polymerase I and III subunit D)
- PPP2CA (protein phosphatase 2 catalytic subunit alpha)
- PSMB4 (proteasome 20S subunit beta 4)
- RAMP1 (receptor activity modifying protein 1)
- RPSA (ribosomal protein SA)
- RPSA2 (ribosomal protein SA 2)
- RYR1 (ryanodine receptor 1)
- RYR3 (ryanodine receptor 3)
- TPM2 (tropomyosin 2)
- UGP2 (UDP-glucose pyrophosphorylase 2)

Gene set: PMC3102668-pone.0019774.s021.xls-LT3 Vs LT2-up Regulation-Human Gene
Study: PMC3102668
